PMC6859500-mmc3.xls-down 24H Vs 0h-Unnamed 13
Homo sapiens, Enrichr library Rummagene signatures

Study: PMC6859500
Set type: gene sets mined from supplementary tables of open-access papers
Resource: https://rummagene.com/

Labelled down (39):
- CEBPD (CCAAT enhancer binding protein delta)
- MCM4 (minichromosome maintenance complex component 4)
- WNT10A (Wnt family member 10A)
- EGFR (epidermal growth factor receptor)
- FBXL14 (F-box and leucine rich repeat protein 14)
- BAIAP2 (BAR/IMD domain containing adaptor protein 2)
- JUP (junction plakoglobin)
- WNT2B (Wnt family member 2B)
- WNT7B (Wnt family member 7B)
- BMP3 (bone morphogenetic protein 3)
- MCM6 (minichromosome maintenance complex component 6)
- BMP7 (bone morphogenetic protein 7)
- ARF6 (ARF GTPase 6)
- MUC1 (mucin 1, cell surface associated)
- ESRP1 (epithelial splicing regulatory protein 1)
- FGF2 (fibroblast growth factor 2)
- NOTCH1 (notch receptor 1)
- TMPRSS4 (transmembrane serine protease 4)
- RGS2 (regulator of G protein signaling 2)
- S100A4 (S100 calcium binding protein A4)
- WNT4 (Wnt family member 4)
- WNT6 (Wnt family member 6)
- SLK (STE20 like kinase)
- NRG4 (neuregulin 4)
- KDM1A (lysine demethylase 1A)
- NOTCH3 (notch receptor 3)
- PCNA (proliferating cell nuclear antigen)
- NAP1L1 (nucleosome assembly protein 1 like 1)
- PTK2 (protein tyrosine kinase 2)
- TCF7L2 (transcription factor 7 like 2)
- MMP28 (matrix metallopeptidase 28)
- NOTCH2 (notch receptor 2)
- CDK4 (cyclin dependent kinase 4)
- LRRFIP2 (LRR binding FLII interacting protein 2)
- CSNK1A1 (casein kinase 1 alpha 1)
- CDKN1B (cyclin dependent kinase inhibitor 1B)
- YBX1 (Y-box binding protein 1)
- CCNG2 (cyclin G2)
- SUZ12 (SUZ12 polycomb repressive complex 2 subunit)
